Set: ISG15
Species: Homo sapiens
Database: Enrichr library BioPlex 2017
Set type: proteins that physically interact with the named protein or belong to its complex
Resource: http://bioplex.hms.harvard.edu/

Genes (11):
- IFNA5 (interferon alpha 5)
- IFNW1 (interferon omega 1)
- IFNA14 (interferon alpha 14)
- IFNA10 (interferon alpha 10)
- IFNA4 (interferon alpha 4)
- TNK2 (tyrosine kinase non receptor 2)
- IFNA2 (interferon alpha 2)
- IFNA1 (interferon alpha 1)
- IFNA8 (interferon alpha 8)
- IFNA21 (interferon alpha 21)
- IFNL3 (interferon lambda 3)
